Gene set: 4-((4-(4-ethylphenyl)-2,2-dimethyl-(2H)-thiochromen-6-yl)ethynyl)benzoic acid
Species: Homo sapiens
Database: Harmonizome dataset CTD Gene-Chemical Interactions
Link: http://ctdbase.org/detail.go?type=chem&acc=C121616
Set type: chemical
Association: gene-chemical associations by manual literature curation
Measurement: association by literature curation

Genes (8):
CASP2, CASP3, DDIT3, HMOX1, RARA, RARB, RARG, STS
